Gene list: T56-Vastus-Lateralis Female 1W
Species: Rattus norvegicus
Database: Enrichr library MoTrPAC 2023
Set type: genes responding to endurance training in rat tissues
Resource: https://motrpac-data.org/

Up-regulated or higher (10):
B9d1 Ckmt2 Cpne1 Fzd4 Herpud1 Lgi3 Lipe Ms4a6bl1 Paqr4 Pigg
